Organism: Caenorhabditis elegans
Source: Gene Ontology annotations
Aspect: biological process
Evidence codes: IEA electronic annotation

Genes annotated directly (1):
- spc-1 (Spectrin alpha chain): involved in, IEA

GO term: long-term strengthening of neuromuscular junction
Any process that results in an increase in the efficacy of transmission at a neuromuscular synapse.
Identifier: GO:0042062
Parent terms: is a positive regulation of synaptic transmission; part of regulation of synaptic assembly at neuromuscular junction
